Organism: Danio rerio
Source: FishEnrichr library Anatomy GeneRIF Predicted zscore
Set type: genes predicted for the term from their co-expression with genes already linked to it

Genes (54):
adgrg6, ahr2, angptl2b, boc, cdh11, cdh5, cdon, cldnb, col12a1a, csf3a, dusp6, fbn3, fgfr2, flt4, fn1a, foxc1b, gpr132b, hapln1a, heg1, hes4, hey1, hmcn2, itga8, itgb1a, jag1b,
kank2, kdm6ba, klf6a, kremen1, lama5, lrp5, ltbp3, mmp11a, mmp15a, mmp15b, myh10, myo1b, myo1cb, notch1b, nrarpa, pdgfra, pmaip1, prdm1a, prdm5, prrx1b, rock2a, sox9a, tgfb1a, tgfb2, tgfb3,
trpv4, vcanb, vgll4b, wwtr1

Gene list: ventral root
